Gene list: Carnitine palmitoyl transferase 1 deficiency
Species: Homo sapiens
Database: Enrichr library Rare Diseases AutoRIF ARCHS4 Predictions
Set type: genes associated with a disease
Resource: https://amp.pharm.mssm.edu/geneshot/

Genes (200):
A1CF A2M AADAC ABCB11 ABCB4 ABCC6 ABCG5 ABCG8 ACAA1 ACADVL ACOT12 ACOX1 ACOX2 ACSL1 ACSM2B ACSM5 ACSS2 ADH1A ADH1B ADH1C ADH4 ADH6 AFM AGT AGXT
AGXT2 AKR1C4 ALB ALDH1L1 ALDH4A1 AMBP ANG ANGPTL3 AOX1 APCS APOA5 APOC1 APOC2 APOC3 APOC4-APOC2 APOH ARG1 ARHGEF10L ASGR1 ASGR2 BAAT BHMT2 C2 C3 C3P1
C4A C4B C4BPA C5 C6 C8A C8B C9 CES1 CFB CFH CFHR2 CFHR3 CFHR4 CFHR5 CFI CPB2 CRAT CYP27A1 CYP2A6 CYP2C18 CYP2C8 CYP2C9 CYP2D6 CYP2E1
CYP2J2 CYP4A11 CYP4F12 CYP4F2 CYP8B1 DPYS EHHADH ENTPD5 EPHX1 ESRRA F11 F13B F2 F5 F7 F9 FGA FGB FGG FGL1 FMO3 FMO5 FTCD G6PC1 GJB1
GLUD1 GLYCTK GPT GYS2 H6PD HAO1 HAO2 HGD HGFAC HJV HNF4A HP HPD HPN HPR HPX HRG HSD17B6 HYAL1 IL13RA1 INHBC ITIH1 ITIH2 ITIH3 ITIH4
KIF1C KNG1 LDHD MAOB MAT1A MBL2 MLXIPL MST1 MST1P2 MTARC2 MTND4P20 NAT2 NFE2L1 NR1H4 NR1I2 OGDH ORM1 ORM2 OTC PAH PC PCK1 PCK2 PCYT2 PFKFB1
PGM1 PLG PLGLB2 PON1 POR PROC PRODH2 RBP4 RETSAT RP4-608O15.3 RP5-966M1.6 RXRA SAA4 SDS SEC16B SELENOP SEMA4G SERPINA1 SERPINA11 SERPINA4 SERPINA5 SERPINA7 SERPINC1 SERPIND1 SERPINF1
SERPINF2 SHMT1 SLC22A1 SLC22A7 SLC25A47 SLC28A1 SLC2A2 SLC38A3 SLC39A14 SLCO1B1 SNTB1 STBD1 TAT TCEA3 TDO2 TF TMBIM1 TMPRSS6 TMT1A UGT1A4 UGT2B10 UGT2B4 UGT2B7 UROC1 VTN
